Organism: Saccharomyces cerevisiae S288C
Source: Gene Ontology annotations
Aspect: biological process
Evidence codes: IMP mutant phenotype

Genes annotated directly (1):
- WHI3 (mRNA-binding protein WHI3): involved in, IMP PMID:23770701

GO term: positive regulation of cell size
Any process that increases cell size.
Identifier: GO:0045793
Synonyms: up regulation of cell size; up-regulation of cell size; upregulation of cell size
Parent terms: is a regulation of cell size
